Cul5-RING ubiquitin ligase complex
Homo sapiens, Gene Ontology annotations

A ubiquitin ligase complex in which a cullin from the Cul5 subfamily and a RING domain protein form the catalytic core; substrate specificity is conferred by an elongin-BC adaptor and a SOCS/BC box protein.

Identifier: GO:0031466
Synonyms: CDL5 complex; CRL5 complex; cullin-RING ligase 5
Parent terms: is a cullin-RING ubiquitin ligase complex
Aspect: cellular component
Evidence codes: IBA biological aspect of ancestor; IDA direct assay; IEA electronic annotation; IMP mutant phenotype; ISS sequence or structural similarity

Genes annotated directly (19):
- ANKRD9 (ankyrin repeat domain 9): part of, IDA PMID:30293565
- ARIH2 (ariadne RBR E3 ubiquitin protein ligase 2): colocalizes with, IDA PMID:24076655
- ASB11 (ankyrin repeat and SOCS box containing 11): part of, IDA PMID:31387940; IDA PMID:38574733
- ASB4 (ankyrin repeat and SOCS box containing 4): part of, IDA PMID:17636018; IEA
- ASB7 (ankyrin repeat and SOCS box containing 7): part of, IDA PMID:39039081; IDA PMID:40440427; IBA
- ASB9 (ankyrin repeat and SOCS box containing 9): part of, IDA PMID:23837592; IDA PMID:32513959; IDA PMID:33268465
- CUL5 (cullin 5): part of, IDA PMID:17636018; IDA PMID:21980433; IDA PMID:22405651; IDA PMID:23897481; 12 more
- ELOB (elongin B): part of, IDA PMID:17636018; IDA PMID:21980433; IDA PMID:23837592; IDA PMID:25505247; 12 more
- ELOC (elongin C): part of, IDA PMID:21980433; IDA PMID:23837592; IDA PMID:25505247; IDA PMID:30166453; 11 more
- KLHDC1 (kelch domain containing 1): is active in, IDA PMID:32200094
- LRRC58 (leucine rich repeat containing 58): part of, IDA PMID:40963025
- PCMTD1 (protein-L-isoaspartate (D-aspartate) O-methyltransferase domain containing 1): part of, IDA PMID:35486881
- RAB40A (RAB40A, member RAS oncogene family): part of, IMP (has input RHOU) PMID:26598620
- RAB40C (RAB40C, member RAS oncogene family): part of, IMP PMID:35512830
- RBX1 (ring-box 1): part of, IDA PMID:17636018
- RNF7 (ring finger protein 7): part of, IDA PMID:21980433; IDA PMID:22405651; IDA PMID:25505247; IDA PMID:31387940; 9 more
- SOCS2 (suppressor of cytokine signaling 2): part of, IDA PMID:21980433; IDA PMID:23897481; IDA PMID:25505247; IDA PMID:31182716; 2 more
- SOCS7 (suppressor of cytokine signaling 7): part of, ISS
- SPSB3 (splA/ryanodine receptor domain and SOCS box containing 3): part of, IDA PMID:29059170; IDA PMID:38418882

Genes annotated directly: part of, IBA (4):
LRRC41, ASB16, ASB18, ASB15
